Set: Superior colliculus, motor related, deep white layer
Species: Mus musculus (genes given as human orthologs)
Database: Harmonizome dataset Allen Brain Atlas Adult Mouse Brain Tissue Gene Expression Profiles
Set type: tissue
Association: gene-tissue associations by differential expression of gene across tissues
Measurement: gene expression by in situ hybridization

High expression (473):
SRL, WDR73, TLCD2, CYSLTR2, TRAF4, ESRP2, CIMAP2, TAB1, ZBTB39, PAIP1, SETDB1, MPL, SRPK3, TIPARP, DUSP22, PRSS41, NPAS1, PAWR, MARCHF11, CGAS, ACTN2, CDK15, CDKL1, SMIM3, SLFN12L,
CNNM3, ZIC4, VAMP4, CDC7, PDLIM5, IL7R, NDC80, EIF4EBP2, GKN2, CYTH4, NR2F2, CA14, TMEM154, GBP5, TTN, CNKSR1, FAM89A, PTH, CDCA5, UTS2R, ADRA2B, SFRP4, HK3, MMADHC, HELT,
TMEM52, PIGL, TRMO, ZMIZ2, ZSCAN5B, EPG5, DCP2, POFUT1, LYPD6B, TAF4, CCDC51, IKZF5, DSG3, RNASE1, TSSK2, SAT2, SPMIP5, NBAS, POLR2D, DZIP3, BNC2, PPP3R2, DHX36, OTOS, PCDHB11,
UQCC6, PCDHGA2, TBXT, FYTTD1, KHDRBS2, PPP2R3A, PLA2G12A, FAIM2, C4orf46, TIMM10, RUMY1, KLF14, C1orf146, HEPACAM2, SYS1, ADCY7, TRIM7, PTCHD3, ITGAL, CNST, CACHD1, WEE1, TMBIM4, STX18, JAG1,
KLHL38, TCERG1, NEURL2, HEXIM2, PLSCR5, PCDH18, ZCCHC17, MARCHF10, TRIQK, PSD4, SLC5A12, VGLL2, CYP2C9, TUFM, ZFP37, BRCA2, FLT3LG, IZUMO1R, PTGER2, FRMD8, OBSCN, GTPBP4, DDR2, RRAS, RAD1,
PRIM1, TRUB1, TMEM185A, SUSD1, CALCRL, EPHA10, TUBAL3, ZFC3H1, UBQLN2, AKR1B10, DNAI2, MTHFS, SFT2D1, PPA2, STAU2, FAAP24, DNAI1, MYO3B, MMP27, NUP214, SEMA4D, EYA3, ANKRD61, MID1, GXYLT1,
CDH24, ITPRID1, SLX4IP, MIS18BP1, TINF2, ALPI, ADGRD1, DDX28, SLC30A5, VPS33B, AK4, DPP4, DNAJC27, UBE2E1, NAGLU, C8orf82, PRKDC, PHTF1, MBNL1, PLB1, BMS1, XPO6, PCNX4, NPNT, PAK4,
TRIM10, AKNAD1, GTPBP8, VHL, RHBG, PHLPP2, RNF113A, ALDH1L1, MCM8, CEP192, PPM1A, POLDIP3, PARVB, VIP, HS6ST2, OASL, TMEM52B, TAOK3, FBXO47, AFG2A, CSTF2, SLC25A43, MECOM, EFHC1, MYLK4,
HAS2, INPP5E, ALG8, PROM1, TET2, HPF1, OSMR, SETX, ATG5, PPP1R27, WDR35, POLR2F, SHROOM2, IFFO2, MECP2, GPT2, GFOD2, GATA1, IFNA4, ARID1B, KLHL1, MAD1L1, CHRAC1, PSMB9, ANO4,
GMPPB, ANGPTL3, PKIB, TMEM177, CCDC178, ASPSCR1, ZDHHC17, PCDHB3, EXOC1, STRAP, GPR75, LINGO2, CLDN7, UBE2M, NEUROD4, TTF2, SPATA33, RIGI, CCDC17, CLSTN3, ZNF638, CTPS1, CBFB, TMEM220, EXD1,
PRDM11, MPDU1, NCOA3, SNX22, OPALIN, CLEC1B, PPIL4, PDCD2L, COPG2, DISP1, AIP, SS18L2, CXCL2, C1RL, CIMIP5, LIN37, MRPL3, HAGHL, FN3K, IQCB1, PIN1, SEMA4F, NXPE3, OCM, KAT8,
CLEC6A, SLU7, TMEM81, MISO1, SNRPN, SHCBP1L, DLG5, ASB9, BBS5, CCDC169-SOHLH2, PTPMT1, TACC3, USP40, AP1S2, HLTF, ZNF354C, PPARA, MYBL1, TMEM165, RGS17, NFKB1, CD83, OR6K2, RNASEL, MTMR2,
MRM3, MMP1, SPRY4, KAT2B, TRIM59, VN1R4, RPL13, YPEL5, DOP1A, ERMARD, ZNF142, PRSS58, EIF2AK1, UQCR10, LTA4H, PCID2, TBC1D32, ATAD2, TONSL, SNN, AHNAK2, LTBP3, IL33, FGD1, EPHA2,
NEIL2, ACP7, MRGPRX4, RIPK2, RTKN2, HGF, ARSJ, ODF4, RBM41, CR2, SLC12A5, RBM27, MED12L, JAK1, AGO1, OLFM4, UNC5B, NEUROG3, RPS15A, ZNF23, CYBC1, DRC7, RNASE11, DNAJA2, CLEC16A,
RUNX3, RASSF10, POLD4, SLC46A2, NT5C3A, OR51I2, C20orf96, MPP1, SLC17A6, NR2E1, CD300LF, SNX3, C1orf162, TBL1XR1, ZNF329, RAB43, KRT81, CUBN, ARL5B, TMC5, ZNF208, SYCE1, VDR, MLLT3, ZFP28,
TIMP2, MAGEB5, POLR3B, WDR75, HSCB, VWA5B2, PRSS35, USH2A, EMC8, EPHB1, CNIH3, ADGRF3, OSGIN2, DSG4, PREPL, RBSN, SMG6, LOC100652824, MRM1, NMUR2, ZNF692, RCAN2, LRFN3, DDX47, ATG3,
CUL9, CAPN15, INVS, HAS3, PCM1, MSC, MMGT1, SLC35E3, USF3, MAGEE2, ANKK1, KCNJ1, COL15A1, CDH18, COLEC10, TMEM170A, ARRB2, ABCF2, PIP5KL1, MDGA2, POLR2M, INCA1, SASS6, C5orf34, ABHD12,
CCDC184, TRIM66, COASY, LIPI, DMAC2, NDUFAF4, RBM28, MYL1, HAUS2, CREBRF, POU4F1, CDNF, JAK3, ZNHIT2, CYS1, RBM4, BEND6, DGUOK, HSF4, ERRFI1, PEX7, BRCC3, FFAR2, NPR3, GPR139,
ANXA10, HHATL, GALNTL5, XTBD1, CD53, CXCL6, SPN, OGDHL, SMCO1, PIK3CB, HDAC10, STYXL2, PRDX4, IFT140, ARMCX6, SPRYD7, CNTNAP1, IAPP, CTSG, AASDHPPT, GPR146, ZNF773, VCF1

Low expression (361):
TTLL6, MRPL57, FGFBP3, RPA3, FABP6, APOF, DNMT3L, BCL7C, COL7A1, SCML4, RNF224, DNAL1, TXNDC2, SMYD4, ARHGAP25, HOMER2, UCP2, ADI1, PRRC1, NDST1, STEAP1, GALNT18, ZFP41, ANTXR2, OVCA2,
UGT2A3, CD28, MORN3, MYOZ1, HERC6, RAB3B, CATSPERD, TSPAN31, ACSL4, AMACR, RYR1, MBOAT1, ABCA6, CARM1, NPR1, C17orf67, MTHFD1L, STARD13, DTNA, TSTD1, TMEM9B, MYLIP, TMEM225, SETDB2, ECM2,
TMEM114, CINP, TOR1A, PPFIA2, RTL4, TMEM237, GNMT, RPAP2, ZNF362, NKAIN2, FHAD1, ARPC2, TMT1B, FNDC3B, CAV3, WFDC8, FBLN7, TLE4, ZBTB22, IL5RA, KCNMB4, BPIFB1, CHCHD6, PDZK1IP1, ABRA,
GCK, PLPPR5, F13A1, ZNF148, HTR5A, TRPC6, FAM120A, CSF2RA, FGD2, SI, FAM171A2, KRT24, IRX4, BCL2L10, COCH, TASL, SDC4, FGL1, DHX40, GSTM5, KLF11, LVRN, LMBRD1, RAD51AP1, TRIM47,
TNFSF8, CLCA1, GSTM4, LRAT, DCXR, DYRK2, PACRGL, TPM3, SERPINB4, NRAS, MCEE, PHF21B, PROCR, DUSP29, RBP1, PP2D1, TSACC, GEMIN4, PIBF1, ABHD2, CAV2, NMU, ATF3, RBP4, SOCS6,
GABRD, SLC30A4, TMEM45A, SDCBP2, NMT2, NEK5, IL18, GPR151, NAB1, CDC34, TEX26, ATP2C2, CHD1, CNTD1, PLA2G3, GCAT, SLAMF6, TMEM267, COLEC12, RBP3, GUCA1B, HBP1, UFSP1, C1orf35, PGM2,
HADH, PARP14, SLC25A31, BCR, RBMX, SLC6A19, H2BC7, NEMP1, C3orf38, FANCB, STON1, GLG1, BAZ2A, SEL1L3, ATF7IP2, INSRR, RCC1L, UGT2B10, FYRD1, YAE1, OR51F2, C3, LIAT1, SERPINA10, MAN1C1,
OAS2, FILIP1, KRAS, CALML4, NUBPL, DUSP2, ANXA1, AVEN, SPSB2, FAM90A1, RSPO2, BCL2A1, BCAT2, IL24, GATA6, DIO3, DRP2, CUZD1, NUAK1, FASLG, FBXL6, C1QTNF9B, FHIT, COL5A1, MANBAL,
DIAPH3, HYAL4, SLC35B3, HSF2, PRSS23, SLIT3, PARP3, KRCC1, GPHB5, TMEM88, TNS4, SHBG, ZPLD1, HEATR6, FAM178B, CAPN13, RIMS4, KMO, OTOP1, SNTA1, GCC2, YAP1, MSTN, FANCG, LCMT2,
ADAMTS7, RNPC3, SSC4D, NAT8, VWA5B1, POU2F3, ANKRD33B, PRSS38, TPP1, DMBT1, LMBR1L, CYP3A7, IFIT2, LPAR4, CAMK1G, GET4, SP3, BTN1A1, IL1R2, NUCB2, RUNDC1, NSMCE1, FHL2, MAML3, HDDC3,
BCL9L, CD37, GPR119, NRXN1, RNF144B, HAS1, BHLHE23, SMPX, VTA1, ARHGAP22, GCM1, RRP36, SKI, PLSCR1, MET, B3GALT2, RBBP8, COQ8B, SYTL4, HIVEP3, EIF4EBP3, PEAR1, ZBED3, EQTN, YIPF7,
TDRD9, NMB, GPN2, OTOL1, FYB2, VCL, KRT27, LIPG, GNAT3, CTDSPL, CACFD1, UMOD, FANCE, NEIL3, MEI1, ZNF800, IFRD2, ISLR, ERMAP, KCNV1, S100A3, TSPAN13, LRRC58, EGLN2, UBE2T,
XPA, SPATA2L, ZNF473, CENPK, DLGAP1, CRYBG3, TM6SF1, DHX33, ARHGEF5, CIZ1, GJA8, SLC39A6, SEMA3E, RPL18A, SEPTIN6, SLC41A3, CHRNG, BCDIN3D, EIF6, PCDHGA3, CAMP, TOR1B, FEM1A, ACP2, UBXN1,
SLC3A2, NME4, GPC6, NCSTN, CCNG1, PRDM14, VWA3B, TBX4, LCLAT1, C11orf24, AIMP2, UGGT2, RAMP3, ZNF474, RNASE6, ARHGAP6, DNAJA4, GCNT2, NCKAP1L, IQGAP2, IKZF3, EYA2, TNNT2, TRMT5, PRRG1,
SLC15A2, LUM, TNFRSF19, BHLHA15, SMIM8, UCMA, HPSE, PTS, KCNK15, NDST3, GINS4
